MGI Mammalian Phenotype Level 4 2024
Organism: Mus musculus
Source: Enrichr
Each entry lists genes associated with a phenotype.

Fkrp, Mybpc2, Fst, Stac3, Foxj3, Flnc, Ank1 (Abnormal Extensor Digitorum Longus Morphology MP:0004246)
Slc22a5, Gprc6a, Cpap, Lrp6, Gnrhr, Zfp106 (Abnormal External Male Genitalia Morphology MP:0009199)
Prkch, Spns2, Usp1, Ptk7, Tgfa, Sfn, Ehd1, Kat14 (Abnormal Eyelid Aperture MP:0003671)
Map3k1, Tcf7l1, Wiz, Limk2, Tgfa, Ikzf2, Egfr (Abnormal Eyelid Development MP:0009651)
Map3k1, Bcl11b, Osr2, Ubn2, Axin2, Tmem209, Sfn (Abnormal Eyelid Fusion MP:0009263)
Abcb4, Cyp27a1, Cyth3, Abhd11, Lipe, Acot13 (Abnormal Feces Lipid Level MP:0014476)
Kit, Fmr1, Mcm9, Fshr, Hsf2, Casp2, Wnt4 (Abnormal Female Germ Cell Morphology MP:0006361)
Ryr2, Ywhae, Actn2, Cacna1c, Chd4, Pacsin2 (Abnormal Fetal Cardiomyocyte Physiology MP:0011390)
Ing5, Picalm, Son, Brd1, Scmh1, Angptl7, Mecom (Abnormal Fetal Liver Hematopoietic Progenitor Cell Morphology MP:0011246)
Krt6a, Wnt10a, Krt16, Krt36, Hoxc13, Egfr (Abnormal Filiform Papillae Morphology MP:0000763)
Nrp1, Pax9, Hand2, Ccm2, Kat7, Gata3 (Abnormal First Pharyngeal Arch Artery Morphology MP:0010355)
Gldc, Aldh1l1, Mthfd1, Mterf1a, Slc25a32, Folr1, Dhfr (Abnormal Folic Acid Level MP:0011230)
Mmp14, Lmx1b, Tfpi, Atr, Mks1, Runx2 (Abnormal Fontanelle Morphology MP:0000084)
Ednrb, Kitl, Kit, Myo5a, Mitf, Cbl, Mcoln3, Lyst (Abnormal Foot Pigmentation MP:0009379)
Tbx15, Foxc1, Idua, Ank, Ltbp3, Fgfrl1, Fgfr3 (Abnormal Foramen Magnum Morphology MP:0010941)
Hand2, Osr1, Rdh10, Sp8, T, Vegfa, Vcl (Abnormal Forelimb Bud Morphology MP:0013164)
Hoxa11, Col1a1, Rab23, Shh, Prrx1, Xylt1, Ror2, Rspo2 (Abnormal Forelimb Zeugopod Morphology MP:0003855)
Jag2, Il2rg, Cd247, Il7r, Lat, Rag2 (Abnormal Gamma-Delta T Cell Differentiation MP:0008356)
Il21, Ltbr, Btnl2, Lta, Tnf, Nfkb2, Relb (Abnormal Gamma-Delta T Cell Morphology MP:0008343)
Atp4b, Atp4a, Hrh2, Sst, Cckbr, Ppt2, Gast, Foxl1 (Abnormal Gastric Gland Morphology MP:0003892)
Nr4a3, Nsd1, Drap1, Lhx1, Fgfr1, Supt20, Nodal, Tln1 (Abnormal Gastrulation Movements MP:0002174)
Map2, PRDM7, Pafah1b1, Prdm1, Rspo1, Esr2, Cdk16, Ehd1 (Abnormal Germ Cell Morphology MP:0002208)
Cr2, Il21, Bcl6, Mir155, Sh2d1a, Pkn1 (Abnormal Germinal Center B Cell Physiology MP:0008192)
Gal, Pcsk2, Gsx1, Slc23a2, Lep, Apoe (Abnormal Gland Physiology MP:0002164)
Ctnnb1, Htt, Zdhhc13, Zic5, Man2b1, Celsr3, Pdzd8 (Abnormal Globus Pallidus Morphology MP:0004081)
Pdgfrb, Nos3, Cfh, Tusc2, Apoe, Golm1 (Abnormal Glomerular Capillary Thrombosis MP:0011508)
Magi2, Col4a1, Wt1, Rrm2b, Fam20c, Bcl2, Pdss2, Tnfaip2 (Abnormal Glomerular Capsule Parietal Layer Morphology MP:0011498)
Ednra, Foxc2, Dlx5, Dlx6, Hoxa2, Gata3 (Abnormal Gonial Bone Morphology MP:0008380)
Eda, Nsdhl, Sox2, Gsdma, Krt27, Fgf5 (Abnormal Guard Hair Morphology MP:0000397)
Ngfr, Entpd2, Wnt10a, Dst, Bdnf, Pou2f3 (Abnormal Gustatory Papilla Taste Bud Morphology MP:0006260)
Slc12a5, Psap, Thrb, Taok2, Atp1a3, L2hgdh (Abnormal Habituation MP:0011617)
Gk5, Pfkl, Gsdma, Maged1, Ctsl, Trpv1, Dsg4, Esr2 (Abnormal Hair Cycle Catagen Phase MP:0008859)
Eda, Ednrb, Mlana, Adamts20, Myo5a, Mitf, Lyst (Abnormal Hair Follicle Melanocyte Morphology MP:0004381)
Krt6a, Lmna, Cdkn1c, St14, Sostdc1, Gskip, Bmp7 (Abnormal Hard Palate Morphology MP:0003756)
Dsp, Wt1, Tcf21, Matr3, Myh10, Nkx2-5, Nodal (Abnormal Heart Apex Morphology MP:0012515)
Crkl, Rxra, Shh, Actn2, Carm1, Ttn, Klf3 (Abnormal Heart Left Atrium Morphology MP:0003923)
Phc1, Gja1, Pdlim3, Cxcr4, Mospd3, Ets1, Dock1 (Abnormal Heart Right Ventricle Outflow Tract Morphology MP:0010428)
Bmp4, Epas1, Gucy1a1, Nos3, Nppa, Hif3a, Nos2, Vegfb (Abnormal Heart Right Ventricle Pressure MP:0010755)
Pnmt, Mecr, Gnas, Hoxa3, Hbegf, Ift25, Ccr5 (Abnormal Heart Size MP:0005406)
Tgfb2, Lrp1, Ntf3, Hbegf, Zfpm2, Tfap2a (Abnormal Heart Ventricle Outflow Tract Morphology MP:0010224)
